MexZ iModulon
Pseudomonas aeruginosa PAO1, iModulonDB, dataset precise411

Regulator: MexZ
Function: Aminoglycoside resistance
Category: Antibiotic Resistance
Overlap with the known regulon: precision 40%, recall 100%
Method: independent component analysis of an RNA expression compendium
Expression variance explained: 0.05%

Member genes:
- PA2017: hypothetical protein [Function unknown]
- PA2018: multidrug efflux protein [Intracellular trafficking, secretion, and vesicular transport]
- PA2019: multidrug efflux lipoprotein [Cell wall/membrane/envelope biogenesis]
- mexZ (PA2020): transcriptional regulator [Transcription]
- PA2021: hypothetical protein [Function unknown]
